Disease: Serrated Polyposis
Species: Homo sapiens
Database: Rat Genome Database disease ontology annotations
Identifier: DOID:9008330
Synonyms: Colon Serrated Polyposis; Serrated polyp of colon
Parent terms: is a Cronkhite-Canada syndrome
Evidence codes: IAGP association of genotype and phenotype; IDA direct assay

Genes annotated directly (2):
- RNF43 (ring finger protein 43): IAGP from ClinVar PMID:22552244
- ANK3 (ankyrin 3): IDA PMID:35447336
